Organism: Homo sapiens
Source: Gene Ontology annotations
Aspect: biological process
Evidence codes: IEA electronic annotation

Genes annotated directly (1):
- CBS (cystathionine beta-synthase): involved in, IEA

Further genes annotated to more specific terms (104):
TECR, HTD2, ACSBG2, ELOVL7, PDHX, PANK1, PANK3, PDHB, PDHA1, HACD2, ELOVL1, GGTLC2, PAPSS1, MMUT, AKR1A1, GSTM1, GGT7, ACSS1, ELOVL3, ELOVL6, MGST2, ACSL5, ACSBG1, COASY, PANK4,
ACACB, ACACA, BHMT, PPT1, BHMT2, ACSL3, NIT2, MTRR, LIPT2, PCCA, TPK1, PANK2, HACD1, MAT1A, CDO1, MPST, HSD17B12, SLC19A3, MAT2B, MTHFR, GGT6, FMO6P, GGT3P, PPT2, PAPSS2,
LIAS, MTR, FASN, PPCS, GGTLC1, ACSF3, THTPA, ACSL6, GSTP1, HAGH, MRI1, ADO, ACAT1, SLC25A19, DLD, DLST, ELOVL4, SLC19A2, GSS, ELOVL2, MTHFD1, FMO1, SLC1A1, PDHA2, CSAD,
MCEE, ELOVL5, GSTA1, FMO3, GCLM, DIP2A, DLAT, GGTA1, ACLY, GCDH, MLYCD, SLC1A2, SLC27A2, GGT1, ACSL4, GGT2P, CTH, GGTLC3, PPCDC, GGT5, METTL16, CBR4, DCAKD, ACOT7, OGDH,
MAT2A, ACSL1, GCLC, ACSS2

GO term: sulfur compound biosynthetic process
The chemical reactions and pathways resulting in the formation of compounds that contain sulfur, such as the amino acids methionine and cysteine or the tripeptide glutathione.
Identifier: GO:0044272
Synonyms: sulfur compound anabolism; sulfur compound biosynthesis; sulfur compound formation; sulfur compound synthesis
Parent terms: is a sulfur compound metabolic process; is a biosynthetic process
Child terms with annotated genes: sulfur amino acid biosynthetic process (11); S-adenosylmethionine biosynthetic process (4); glutathione biosynthetic process (8); lipoate biosynthetic process (2); coenzyme A biosynthetic process (10); thiamine-containing compound biosynthetic process (5); alkanesulfonate biosynthetic process (6); 3'-phosphoadenosine 5'-phosphosulfate biosynthetic process (2); hydrogen sulfide biosynthetic process (3); acyl-CoA biosynthetic process (46); glutathione derivative biosynthetic process (4); leukotriene D4 biosynthetic process (10)
